# engulfment of target by autophagosome

Organism: Mus musculus
Source: Gene Ontology annotations
Aspect: biological process
Evidence codes: ISO sequence orthology

The membrane invagination process by which an autophagosomal membrane surrounds an object that will be degraded by macroautophagy.

Genes annotated directly (1):
- Smurf1 (SMAD specific E3 ubiquitin protein ligase 1): involved in, ISO

Identifier: GO:0061736
Parent terms: is a membrane invagination; part of autophagosome assembly
